# TFAP2C (transcription factor AP-2 gamma) (part 1 of 5)

Organism: Homo sapiens
Source: TFLink, small- and large-scale evidence

Targets (15659):
TSLIG1, TAF6, CYB561, SEC22B, ZNF274, ERGIC1, IVD, RABIF, AGPAT2, CCN4, ELAVL3, PANX2, DNAH5, USP6NL, RTL5, ITGB8, ZNF816, FUZ, TUBB, BTN2A2, FGF21, SMC3, KIFC1, THRSP, RIMBP2,
LSM4, PPP1R14A, DSCR4, SNX29, DLX5, THAP8, IFI27L1, POGLUT2, GPA33, SYTL3, CCDC30, CDHR1, SPAG1, SYNGR1, ZBTB35, LUZP2, SCG5, GUCY2D, INVS, NLRX1, LMX1A, C8orf76, COPS9, UBE2E3, OR13A1,
SLC71A2, RBP5, POLR1E, ZNF536, ZNF184, GABRG3, SRGAP2, GDE1, FUNDC1, DNASE1L3, ARHGEF18, ADAMTS19, BEST4, SDAD1, PIH1D1, NDUFAF2, VSIG2, ANKRD1, CLSTN2, PRLHR, PGM2L1, COL9A1, TNFRSF9, MOB2, F8,
IRF2BP2, ANKFN1, CDHR3, ABCC1, PSMA7, DEPDC7, BLTP3B, NCBP1, ELAC2, CCT6B, SYK, XPA, TRIM51, CALU, DPH6, ERICH1, NGFR, ZNF689, DPEP1, SMIM22, ZNF142, PGBD5, FZD1, GATA4, FGF8,
HSPA5, PPM1A, TRIM16, ZNF891, B4GALT7, TSPAN14, QKI, BCLAF1, SPATS2, MSRA, PFKFB2, ACYP1, PEA15, HSP90AB1, LGALSL, GOLPH3, CBX7, LRATD1, ARSG, UBE2Z, DHX36, RPF2, NRP1, BCL6, SEC61A2,
C15orf61, SLC35E1, C1orf50, PCSK1N, MBOAT1, COMMD10, MYO1B, TSSC4, HOXB6, CLVS1, USP1, MCIDAS, MINDY1, CSF1, CLMB, GRN, SUCLG2, IWS1, SYN2, TOPBP1, GPSM2, MINAR1, NXT1, GBX1, PRDM6,
RFX1, PINX1, UHRF1, SMARCA4, PRH1, TGFA, MAD2L1BP, WRAP53, ZBTB10, TRNAU1AP, PGS1, EAF1, GPR19, NOXA1, PRMT1, EPHA8, EPC2, COPS8, PCSK7, CNNM4, FBXO24, PRR16, ALKBH5, AK4, TESK2,
TRAV10, PCGF1, BPI, ZNF514, LSM8, PLCB2, CDK8, GRK4, KRT78, NUP153, RAB27A, CMYA5, PPM1F, LGI1, RUSF1, KRIT1, KCNJ5-AS1, PIM3, STOML2, HNRNPK, PRKCB, FAM167A, RTN4RL1, KLHDC7A, SCGN,
GLRA2, TSPYL1, CYP2E1, GLOD5, CHLSN, DOK3, FAHD2B, ABHD14B, CDS2, NSRP1, UNC80, ZNF568, UBE2D2, C11orf52, MRPL49, ANAPC2, PNISR, TIPIN, USP9X, SMAD1, MYCBP, DYNLT4, CCDC177, AZGP1, CHST2,
KCNN2, ADAMTS15, TCF12, DLL3, CFAP70, P3H4, KCNK12, NCKAP1, RPP30, H2AC18, ZNF695, S100A3, NR1H2, DLX6, LPCAT4, SOX1, RNASE7, ARFIP2, B3GNT7, TBC1D9, ABHD17A, NRG3, TSC22D3, TOMM40, KLHL36,
EED, GUK1, ZNF771, ELK1, TEX30, ANKRD39, ACTR2, PAFAH1B1, ARHGEF10, ATP13A4, ECSIT, REG4, ARSK, CFAP299, ANO6, PHC1, PANK1, TRIM21, TAX1BP1, ITGAE, SESN1, SNRNP27, DUS4L, TRIM59, LCNL1,
STAB2, CEBPZ, SYT11, XKR4, CIB3, CHCHD1, PBX3, NDUFS5, PLA2G4C, RGS3, SPACA6, SUGCT, PSORS1C1, NCOA2, RPSA, RPS9, PASK, BPHL, DYNC2I1, XPNPEP1, PRKAG1, DSN1, RFX4, SNRNP48, LRRC14B,
MCAM, TC2N, S100A7, ITGA3, ZNF587, CHCHD10, SCARB1, TTC28, TP53INP2, CGB7, SLC28A1, UBXN11, CCDC92, ATF7IP, HMX3, FADD, PQBP1, MMP8, PELI2, S100A9, GGPS1, C2CD5, PLP1, SEC14L4, RPUSD2,
CENPQ, PABIR3, ZNF561, NDFIP2, PXMP2, ARMH4, MX2, PDE5A, ZFAND3, RALGDS, RTL8A, RBCK1, RBPMS, RNF40, CYTH2, VPS11, GCA, NR6A1, GLMN, RAB1B, CDHR4, SORBS2, VWA5A, LSM6, RALB,
C9orf72, ADRB1, IGLV11-55, WDFY1, PEBP4, CYP3A5, PCSK6, PVALEF, KHDC4, ZSCAN23, GNPNAT1, CCDC192, ZFAND6, MMADHC, OR7C2, NOSTRIN, MTMR7, TRIM55, GPX2, AARSD1, LSR, MRPL58, ITSN2, POFUT3, TMEM267,
ENAH, PNKP, FMO1, ETV2, GPIHBP1, NECAP1, ASB1, UBE2I, RHBG, ZFAT, LSG1, HIKESHI, GRID2IP, PPP2R5A, DNM1L, DIABLO, AHR, LHX9, DHX37, ANKRD30B, CIROP, HINT2, NCBP2, C12orf56, ZNF410,
SSTR3, WBP1, FAAH2, DDX51, SLK, ACSL5, CSRNP2, NSMCE4A, TBCB, DHX32, SS18, RRAGB, FGFBP2, CD1D, CLEC3A, TRIM33, SPEN, RMP64, TMT1A, APOE, ATP6V0C, AP4E1, GPR26, GLTPD2, DNAJB6,
GPR15LG, SCG3, TIGD2, ENTREP3, ZNF326, SULT1A1, DAAM2, MSANTD4, GSG1L, ATP5F1B, CDX4, TEX264, KCNG1, NUP88, TMEM271, TMEM242, BAIAP2, NEK3, TMEM106B, KIN, HMGB1, ELL3, SACK1E, AP1B1, PLP2,
SUCO, LGR4, BFSP1, CYP20A1, GALNT4, MAGT1, AZIN2, CTSV, RSPH6A, PHLDB3, USP18, MRO, ZNF558, CCN5, MEST, ADPRM, NFRKB, TRIM15, GRIN2A, CEP15, PLTP, SUMF2, PNMA8A, NKX2-5, RNF141,
THOC3, SLC4A7, DST, UIMC1, PIP4P2, FAM110B, ATF6B, HNF4A, TIMP2, PCGF5, IRX2-DT, NAT14, RAB4A, SENP7, TBC1D10A, KRT20, ACADVL, AVPR1A, TEAD4, SLCO4C1, HERPUD1, PLA2G4E, WWC1, COPS7A, MRPS18B,
RAB11FIP4, TSPO2, PRICKLE1, THRA, KLK15, APOBEC3B, GTF2F1, RAPGEF1, FOCAD, SYCE3, CACNA1A, BCCIP, HUWE1, MADD, KLHL40, RNF14, ADAP2, DAB2, ETNPPL, ZSCAN29, NEMP2, CDX1, CCDC7, CCDC127, ANKHD1,
AGPAT3, METTL26, CHD4, FUT6, IL27, EPHB3, AP1S3, AHRR, SLC10A3, CHST12, COL22A1, SLC19A4P, CHDH, SUPT20H, TRPV4, ZBTB21, ENTPD2, HSPB7, GRIK4, SIX4, RAB11A, ATP13A1, CLEC1A, CCDC59, C5orf47,
CLEC9A, MLLT1, EVPLL, GRHL2, TCP11L1, TMEM200A, SLC22A23, SWT1, PKD1L2, SLC29A1, ZNF765, NMT1, EML3, TEKTIP1, CCDC3, PDP1, UBAP1L, INS-IGF2, PITX2, INSR, PNMA1, BCORL1, SIRPA, BRD2, SAFB2,
NUPR1, SLC22A8, PSMA5, OR7C1, TMEM88, CDC42SE1, CMTM7, FOXF1, TRMT11, PTBP2, NUDT2, TTC24, ESPNL, THAP3, SKAP2, ATP6AP1, SLC45A1, CAV1, LIG4, RBM12, CSNK1G2, HSDL2, TIPE3, TMEM184C, GPX7,
MEIS1, BOK, PHACTR4, BCAP29, ENTPD7, ZNF114, MT-ND1, WDR5B, KANK4, NNAT, SFPQ, MAML3, CHCHD6, NIBAN3, ZFP82, TRAJ7, PBXIP1, SETD5, CLDN2, TIMM8A, GCC2, DHX38, ZNF74, ARL14EP, WDR20,
NBEAL1, DPH5, IRGM, OBP2B, WDR36, ATP6V1G1, RLIG1, APEH, CCDC38, SMAD2, PTPRS, SPICE1, PTRHD1, TMEM135, AXL, ATG12, FKBP1A, LGALS3BP, FAM169A, CENPW, BORCS7-ASMT, IPO5, CLN6, INTS2, NDUFA9,
ANKRD28, ZNF564, FAIM2, ZNF384, PTGES3L, HYCC1, CLPTM1L, CENPS, TSHZ3, SLC25A33, RALGAPA1, SULT1C4, LRRC42, PTCHD1, CFAP300, CFAP251, ADNP2, EFCAB11, MEAK7, SUSD1, INCENP, PODXL2, ILRUN, UNC93B1, ZFHX2,
XDH, DPF3, STARD3, TMEM43, CNOT12, BIRC2, VMA21, ERP44, GALNT17, SLC16A11, DENND2D, TTLL11, CATSPER1, CLASRP, ZNF747, CCDC184, TRAV8-1, MAGEB3, ZBTB26, SHE, ZNF573, NUBP1, H2BC26, CCDC74B, CEP83,
PCBP4, SLAMF9, MRPL33, RBFOX3, NID2, CREG1, ZNF799, METTL1, ARHGAP32, OR4K5, BTBD6, CYP2F1, SESTD1, TGFBR1, ZNF785, SNX32, CD6, GPRIN1, C7orf33, RCC2, TRIM24, PARP1, MSMO1, YPEL3, CLDN25,
SH3GL1, HIGD1C, CNTF, ZNF500, PAM, GPLD1, ARHGEF37, NOL11, ZCCHC4, FAR1, TRNP1, MCPH1, MARK2, SEZ6L2, DEFB127, NRG4, KDSR, NDUFB2, EME1, MCM2, UBAP2L, KRTCAP3, RAB3B, ZBED4, WDR73,
TBC1D15, PHF7, RASGRP1, KMT2B, PRRT1, ZNF341, NAE1, PPP1R37, ADGRA2, RPP40, ZNF17, APOL6, ALOXE3, TLE6, BIN2, OSGIN1, PRR25, SH3BGRL2, SLC66A3, ZFP69, LEFTY2, TUBGCP3, SORBS1, WDR19, PPAN,
SCARA5, MRPL42, NTRK1, ADORA2B, ALDH3B2, IFT70B, ITGB1, TUBGCP4, GNPDA1, MOAP1, DHDDS, RNF24, NOP9, CGGBP1, INTS4, WHR1, C22orf39, MRPL28, KRTCAP2, DNAJA1, CNKSR2, CCDC194, IKBKE, AMDHD2, TCL1A,
TBC1D8, HOGA1, SERPINB1, SMARCAD1, HDAC6, SLC7A13, KNL1, AGPAT4, ADAMTS2, RPL13, XPR1, RBM48, CCL28, OPN5, ENPP5, SCFD1, HMGXB3, RRP1B, DOK4, DAPP1, PLEKHG2, KCNK7, COPZ2, MRPL4, SGMS1,
TTC21A, CDK5, RASGEF1A, EXOSC6, ACAA1, GET1, MYO18A, ANKRD33B, PPP1R14B, HM13, TRPM7, TMEM185B, TBL1XR1, USP49, SH3BP4, RALY, ALDOA, ZNF35, C17orf100, GPR39, DDX39A, DNAJC24, TCFL5, CES5A, OSR2,
EEF1AKMT1, DDX60L, ST8SIA5, RAB20, TMEM223, SERBP1, PYCR1, CDK16, ZFAND5, NKIRAS2, IGLV9-49, CDH12, EIF1AD, CLCN2, RBP7, UQCRQ, IL27RA, CHAC2, PAFAH1B2, SLC1A3, ADGRD2, C12orf43, GFM1, MRPL39, ZNF614,
DAZAP1, EDN3, LCA5, SPX, METRNL, TRAJ32, PRTN3, HELT, JCAD, ST6GALNAC4, ZMAT5, ATXN10, CYP4F12, LURAP1, TOP2A, SLBP, VWC2L, RTL8C, RPRD2, MYO9A, KCNIP1, BTRC, DCDC2B, FAXDC2, TRAM1L1,
DUS1L, KCTD2, CD83, ANKRD36B, GUCY1A2, PRSS54, EEF1B2, PIP5K1A, COPS6, LIAS, RAB30, RELT, KMT5C, RMND5B, BID, RDM1, DIAPH1, COLEC12, H2AC11, RTKN2, IFNAR1, NUFIP2, GCGR, ZDHHC21, STX10,
FBXL15, IL17B, PIEZO2, PBX1, CENPP, WRAP73, RNF186, COLQ, STEAP4, UBA2, UTRN, COL12A1, MAVS, ZNF516, DNAJC27, ANKRD13D, SMARCE1, TOR1A, GPS1, BLOC1S4, FABP7, KPNB1, IRX3, MT-ND2, LRFN3,
SCAF8, FAM135A, CTBP1, USP34, MLYCD, MAST4, ZNF549, DNMT3A, MFSD11, TMCC3, PLA2G7, CEP131, KDM2B, TTC39B, ARSA, ZNF879, CMTR1, TUBA1B, POPDC3, HIVEP3, STS, MAP3K15, EFCAB6, SYT4, SCRN2,
GTF2H1, INTS5, HNRNPA1, RBFOX1, DNAAF3, GOLPH3L, WFIKKN1, VRK3, OR52K1, LRRC56, AIF1L, RIIAD1, RAD9A, TBL1X, RAP2C, IDUA, NUB1, UBE2J1, SMC1A, IDH3A, MFNG, ERVW-1, COCH, KAT2A, RAB13,
CSNK1E, POU2F1, CEP85, HERC4, FBXL7, MEF2C, ERP29, NDUFA13, ZNF14, AGBL3, KCNH3, JMJD4, RHOH, PAN3, GMPR, RGL3, ZNF777, SIPA1L1, YTHDF1, SFI1, SUB1, CNTN2, FHDC1, TMEM214, GABARAPL2,
RPS28, MYT1, OBI1, GRSF1, PSMB4, PPP4R3A, ALPI, GPHN, THAP10, ZNF454, TMEM117, TTLL4, ABCA8, CSNK2B, ROMO1, LARS1, PRR12, IGLV3-21, ZNF280C, NRK, PAEP, ABHD14A-ACY1, EXOC3, CDHR5, AKAP17A,
REM1, DCSTAMP, PDIA5, ANTXR2, ADAM11, INTS10, PICALM, TMEM91, CARD9, VWA2, GLI3, SPDYA, CDKL5, FRMD8, FNDC11, EDN2, PXYLP1, STRIP1, C12orf42, CAMKMT, FMC1, RSPH14, SLC16A14, RNF216, PDPR,
BCS1L, MXRA8, COMMD2, BAX, RFTN1, ATP6V0D2, C10orf53, NOL7, LMAN1, MROH5, MUTYH, C11orf21, NRXN1, RADX, GREM1, ZNF571, CCDC61, TMCO6, MRTO4, IFI6, TIMCC, EBPL, PAXX, BEND6, ZNF391,
KRR1, CNKSR1, SLC23A2, NDUFV3, MIPOL1, MIA2, MIEF1, PSMD3, TRIM52, C6orf62, UBE2J2, ZNF30, SAMM50, BANK1, LRRC10B, C19orf38, SYNJ1, TBC1D24, ZSCAN5A, CCDC88A, SRMS, WBP11, CYP3A7, LCA5L, DENND1B,
PARP8, C2CD4B, TRGV9, ARFGAP1, TMEM52, ATP5PO, XRCC2, RRP12, PM20D1, TMEM138, PFDN5, TRMT13, PRKCQ, SNRNP35, PCDH9, PERCC1, PEPD, NLGN4X, NDUFAF1, EXOC4, PCGF6, RPL39, ZBTB46, EIF2S3, ZFPL1,
CA2, RNF168, ERG28, PROM2, FKBP2, LIN7B, PRXL2C, CFAP53, EGLN2, UBE3B, KCNJ11, RPL36A-HNRNPH2, TRIM8, PPM1M, TMEM203, SLC25A5, CDIP1, SDS, PRTFDC1, PROZ, DISC1, ARSJ, SLC20A1, CHMP7, MRPL41,
NOS1AP, RBMS2, YIPF2, ARNT2, SKP2, FBXO42, PTPN21, GPATCH1, SLC9A8, NUDT19, CR1L, ZNF273, MAF1, SLC5A3, SMIM14, FAM86C1P, SOX7, AK2, VILL, TRBV7-3, PCOLCE, PSMC1, SCP2, NOL10, ZNF593,
CHAMP1, NBEAL2, ATL2, ORC2, RUVBL1, ARHGEF33, MRPL47, COQ4, TUBA4B, SPOPL, CHD2, DNAJC25-GNG10, BEST1, DGKK, SLC16A8, EIF2S1, TTC9B, CES2, CYP21A2, PRSS12, KIAA1671, PPP1R3E, ZNF491, PGBD3, SLC39A7,
WDR53, UBE2V1, GEM, PDSS2, S100A6, TTL, CC2D2A, DCAF6, RFK, B9D2, MAPK9, IFTAP, POC1A, TXNDC5, NUP62CL, FFAR2, FSIP2, TAL2, RNF144A, INPP5K, TMED1, RIOK2, FLCN, ZNF257, SHC4,
KIF14, F2RL3, TRAPPC6B, DUSP13B, DDI2, DIO3, TNFRSF21, TOB1, RPL19, MATN1, ARHGEF4, DHX30, SH3BP2, ANK2, MBD6, FRA10AC1, AMER3, COL11A2, VIM, ALLC, NR2F2, TYK2, KCTD13, MICU3, MED17,
ACP2, GRIPAP1, PNPT1, LOC102724594, COX5A, SPNS1, TFCP2L1, GATA6, OCC1, CYRIA, NHLRC4, IRF2BP1, AP5M1, CAMK2D, FAM124A, FNDC3B, MAGEF1, EML2, NVL, MAP3K8, SMC6, HDX, CNOT10, RRP15, DPYD,
AP3M2, MS4A6E, NDOR1, TSPAN9, IDH1, ZCWPW1, FBXL2, HELQ, ITIH5, ALAS1, ZRSR2, ACSS1, CRLF1, NEK11, OSCP1, ZNF875, STX2, SNRPA1, ZSWIM4, LHX2, TPRG1, NDUFB6, TMEM150A, SRM, FANCG,
ERO1A, TBX21, MYADML2, ANG, POGZ, VPS53, EMG1, MAP3K10, SFRP2, RAD23A, SERPINI1, THOP1, VCP, PDE8B, FMNL2, VCPKMT, S100A7P3, TPD52L2, NUDT9, NRIP3, SLC35A5, RIMKLB, SLC25A11, SGK3, WARS1,
ELF1, TRABD, PLPPR5, METTL17, ZPLD1, KLLN, PTPN4, INTS1, CCDC50, ZFP91, RAMP3, CCDC125, TRAF5, MT3, VPS35, AMT, LRRIQ1, CCDC110, PABIR2, RPS17, PRDM10, MPPE1, LST1, CGRRF1, TMEM190,
CRCT1, GSTM3, CLIC6, NRL, HAVCR2, PPP1R26, LRRC46, NPRL3, CFAP52, CT62, CHORDC1, PRDM4, ODAM, CSAD, CHCHD2, MKKS, GPAM, ARHGEF1, HSPA2, FAT1, ZNF865, CFAP20DC, RUNX1T1, BNC1, ADRA2C,
NDUFA3, CBX2, CAPN14, CFAP184, RPS23, PDRG1, WDR83, ALKBH3, PKMYT1, ADCY4, GDF9, WASL, RBM39, CTU1, UGDH, ELF5, ELFN2, COG8, FAIM, RNF6, SLC26A11, MRPL18, TERB2, PPP4C, CDC42EP5,
C1orf116, MRPS18A, SYT8, PSMD8, GOT2, RPS27AP5, RABGEF1, TRMT10C, IPO9, CLDND2, PDE4B, ABHD11, ZNF286B, ZKSCAN3, FNDC1, DTWD2, CTSB, RPS27L, MAL2, RGS7, ZNF331, RPAP3, SIAE, ADARB2, CCDC33,
BRF1, CC2D1B, TICRR, RAB40B, MGRN1, HGSNAT, CLSTN1, ADM, ENHO, PLPPR1, AMDHD1, TXNDC15, ALG9, ZNG1B, SRBD1, NEK10, ARTN, TEX9, ST8SIA6, RPTOR, MARCKSL1, RPUSD1, GALNS, LOXL4, RBAK,
PDE6D, WDFY3, BYSL, SLC35D4, ST6GAL1, COX7B2, CENPV, CAB39L, HSCB, SEPTIN3, ARHGAP10, RIT1, NPY, GOLT1B, DKK1, DERL3, MIPEP, VPS52, SZT2, RPS29, CIART, SCRN1, MRPS11, KCNG2, C6orf163,
PLPPR2, MMGT1, EPPIN, ADGRF2P, EVX1, DPYSL4, UTF1, LRP5, MYB, ZNF407, ZP1, CALB2, TMED10, ELOVL1, CIB4, SMARCD1, SOWAHA, ZNF177, SLC36A2, KLHL20, TOM1L1, MAZ, NCR3LG1, ZNF487, KDM5C,
COPA, CPNE8, MPRIP, RBBP6, DNHD1, HAUS7, EFR3B, DEF6, EXO1, PTPN6, ZNF446, XTBD1, N4BP2L1, SRD5A1, ARL4C, CYP2J2, GNE, POU5F1, HCK, MUC3A, CHP1, COA4, FBXO5, RNF123, RS1,
GASK1B, C22orf46P, EFCAB12, OCA2, TOM1, KCNA6, SMTN, ZDHHC20, NAPEPLD, BORA, CNTROB, B4GAT1, LCMT2, VGLL3, CD19, RPS4X, ZCCHC12, ATP5MC3, PPP2R5D, KIFAP3, IPMK, FABP5, TSLIG2, TEX14, RAPGEF4,
BLMH, ARHGAP23, B3GALNT2, WASHC4, PURB, SDSL, ABTB1, LCE3A, MOB3A, ORAI2, CRYBG3, C16orf96, STMP1, ZSCAN9, ACKR4, GLT1D1, EP300, FKSG62, TRAPPC2L, SIM1, ADRA2B, SNX13, ANKRD13B, VWA8, ROGDI,
MOXD1, CNOT9, C12orf76, SPTBN2, SMIM1, SLC25A15, PAICS, HNRNPH2, POLR1G, PSAPL1, ZIK1, PMP22, R3HCC1L, PHF3, GDAP1, PLXDC1, DTX2, PHF10, CALD1, NDUFAB1, SUPT3H, PGAM5, MAT1A, STK32B, SLC25A6,
CSE1L, DDB1, MANF, ZNF621, PA2G4, ZNF783, METTL2A, CDC27, ZNF789, CHRNE, FOXRED2, ADAM10, TSACC, NEURL1, SAMD4B, BCAS1, DHRS2, ZNF780B, CDC14A, MFSD8, PPL, MTSS2, RAB3GAP2, PRTG, TCEA1,
FTCDNL1, DGLUCY, UBXN8, KCNA3, AQP11, BIVM, PIGF, PML, CTNNA3, BIRC7, TAC4, SLCO4A1, URI1, UTP20, NR1D1, BEND7, TTLL10, GALNTL5, MDN1, LRRK2, TMEM94, SHARPIN, RASSF8, FAM182B, ADCYAP1,
HAP1, TST, DRD1, JAK2, C6orf132, ARHGAP21, NSD2, CDC20, OARD1, NXPH3, TOP3A, AGPS, ZNF703, ZNF347, NRAS, CAMK2N1, STRBP, SLC4A8, HEATR3, TMEM123, CIAPIN1, EBF3, RGS12, DHRS13, NEDD8-MDP1,
FAM193A, HDAC2, C2orf69, HDLBP, BAZ1B, S100P, AMH, GLP2R, CD24, AGT, TIMM17A, HYI, QDPR, SLC38A1, ZBTB43, PMVK, OVOL2, UHMK1, F13A1, ZDHHC11, FSTL5, EIF3H, POMP, PLAAT1, TRMT5,
ZNF653, TXN, ICAM1, NACC1, UBE3C, TP73, LRRN4CL, TMTC4, RBIS, ARHGEF3, CCDC163, NAALADL2, PRKCE, GPR137C, P2RX4, TPBG, PLXND1, CCDC185, U2AF2, C9orf152, HHEX, DDX6, LRRC20, PCDHGA3, MAST3,
CRELD2, TMEM219, ARHGEF38, ITPK1, TAF9, SFSWAP, AP1S2, SLC4A1AP, CUEDC2, ASB4, PLVAP, ANKRD34A, SYNE4, BCAT2, ZNF230, LNX2, GSTA4, RASSF6, ZHX1, SIPA1, SBSN, NR1H3, FHIP1B, KCTD5, SMARCA5,
HGD, CIAO2A, ZNF878, EEF1E1-BLOC1S5, RERG, GABBR1, BRSK1, RASL12, ITGB3, ATP5ME, KDM3A, COX11, MSLNL, NRG1, FAN1, INSYN2B, EPHA1, SDF2L1, IKZF4, UTP4, TMEM126B, MORC4, SLC25A48, MYL6, ART4,
RAI1, PRR15L, PLCB3, TPCN2, COTL1, PTER, POLR3K, CAB39, COL24A1, MLPH, PROB1, SINHCAF, SFXN2, PYCR2, NMNAT3, GART, FBXW8, CDH19, CCNB1, ADAT2, GHSR, ZWINT, DDC, SFTPC, TSPO,
PDSS1, GNG2, GNG13, GABRP, ATP7A, RNF125, IL17RD, SIRT4, TMEM41B, MAP3K14, SH3YL1, PRC1, HHIP, PARP6, ASGR1, PORCN, OTUD7A, COXFA4L3, MRPL32, CDS1, HACE1, NHLRC3, MFSD2A, IST1, SPCS1,
XYLB, MATCAP1, ANKRD10, WEE2, ATP12A, LOXHD1, SCYL2, GPR146, DHX57, ADGRE2, COX6B2, ZBTB14, GRAMD1A, IGSF23, KRTAP10-6, NOTCH3, BRF2, BLOC1S3, ZBTB3, RNF157, C5AR2, NPIPB11, MDK, UBAP2, PDP2,
CD44, ARHGAP12, ZBED3, RIMS1, BBC3, NR2C2, HTR6, ZNF428, AURKA, LRRCC1, GNB5, DPP8, HOXD1, APLN, MEX3C, ARHGEF40, SLC9A5, POLA2, SRRM3, DIS3, SYF2, MTURN, AURKAIP1, CBLL1, KLF7,
ENGASE, NAV1, SNAP91, KDM4A, MRPS23, HILPDA, DMC1, FAXC, KLHL28, ZNF664, ZNF836, MAP1B, CNP, EXOSC9, ZNF83, ANKMY1, ARC, CLCN4, CLYBL, IFITM2, TSEN54, NSFL1C, TBC1D13, B3GNT8, RASSF7,
EMILIN3, HK1, MPZL1, SDCBP, NOTCH2NLA, KRABD2, UFSP2, UCP2, NPPB, CYP4F8, RRP1, DYRK3, NTN5, FBXO48, VPS72, UAP1L1, ARL4A, HMGXB4, S100A2, MSX2, DGCR2, MLNR, PIGBOS1, GRIP1, ZFP62,
ST7, NGB, ADIPOQ, PYCR3, PAQR5, THBS4, JHY, SLC35F3, CA1, GATM, RGL1, NAV2, ZNF268, BRPF1, ZNF628, GGNBP2, NDC1, TIPE2, MAGOHB, JAGN1, EFNA1, SLC46A3, PWP2, CD274, KLC4,
FAM3A, KANSL1L, TMEM139, POLDIP2, NDC80, ZSWIM7, GPR157, BIN3, POLR3G, NUP210L, ATP7B, MYO1E, DACT3, HOXD13, PDCD4, PKP1, GNG12, ZNF625, TMEM181, SBF2, P4HTM, NEDD1, ZNF425, FBXO15, LUM,
PEDS1, MTERF2, CROT, STON2, CANX, MEIG1, VTCN1, PRDX2, MFSD12, HECTD1, SF3A3, TCERG1, MGAM2, NCOA5, BEX3, TMEM168, ZRANB2, SYCP2, MPI, TCP11, CHTOP, CYP24A1, GALNT12, NAPB, USP33,
SNX31, ELAVL1, KICS2, ALG2, S100A4, LAT2, ATRN, APRT, ZNF20, GCKR, TDRD12, ALOX15, MKNK2, CAPNS1, RBM11, KPNA2, AGA, FBN1, HADHA, WWTR1, MZB1, ZNF727, ITSN1, SMG5, TAFAZZIN,
QRICH1, MICU1, MAPK3, MCM4, AKT1S1, FLT4, PPIA, FUBP1, CHIC2, GRK5, MYRFL, EDF1, TM6SF1, PTPN11, CHCHD4, RPGR, IL4I1, CETN3, DERA, COP1, FCSK, ZNF607, ADGRF4, AJAP1, FBXL4,
PSME4, ENPP7, ECI2, NMRK2, CFL1, PDZD2, NEMP1, C1orf56, SEMA5A, DUOX2, NOL6, HLA-A, CYP4F3, NFYB, CUL1, WNT16, GDPGP1, CETP, SLC7A6, AMPD3, ETV3, EPG5, SRRM4, CXorf66, ATP5PB,
ASCL2, FASTKD5, ZNF750, POMK, NPHP3, EIF5A2, BRI3, SRSF7, DEDD2, ZFP69B, PIKFYVE, ZHX1-C8orf76, OLFM2, CNKSR3, MYBL1, SLC2A4RG, CPTP, ANO3, ACTMAP, ART1, TMEM185A, ZNHIT1, MESP2, ZNF684, PRKD1,
MPV17L2, RFLNA, DHX9, TBC1D8B, MFF, RGS17, FSIP1, TPTE, FYRD1, RPH3A, RRN3, GRK2, PSG6, PDPK1, THNSL2, SNTB1, RNF175, TARS3, H1-6, HTR5A, SLC67A2, IER3, TNFSF12, CNOT1, ADAMTS7,
HLX, ZNF678, KITLG, LSM14B, KLF8, IRAG2, TNIK, CCDC198, EMC4, PTGDR2, ITGA2B, VPS18, IL15RA, DNAAF1, IFT70A, OXSR1, BEX4, INO80B, NLRC5, DCTN5, VAMP1, RIPK1, FUBP3, C13orf46, CDC42BPG,
IGSF5, DIP2C, LRP11, RMI1, ABCA10, DKK3, CIMAP1C, ZNF214, ANO4, THPO, SHISA9, COBLL1, PROSER2, TMEM59, TMEM37, GLE1, TATDN1, HNRNPF, TMEM109, SLC33A2, STIL, NRG2, SNAP25, SLC5A10, EXOC2,
WDR82, ADGRB1, CARNS1, NPM3, CCDC187, C1orf210, CHEK2, ASXL1, KATNB1, PLXNB1, ATF1, ZSCAN10, TSPAN3, QPCT, STRN, KRTAP5-5, METTL9, ZNF547, SWI5, TTC16, INAFM1, FAF2, CSGALNACT1, AOC3, TTLL3,
C1QTNF1, PGM1, NQO1, LONRF3, PKIG, MAPK15, FSD1L, GGH, FBXL13, OSER1, PERP, DOCK4, CBX6, PTCD2, EXOSC1, TRIL, SSH2, RPL26L1, SLURP2, CCDC32, POLD2, ARG2, PIR, JAG2, HSPB2-C11orf52,
VPS13B, NDUFB7, RCC1, EIF3B, ZBTB5, PRMT6, BMAL2, MTIF3, EXOSC4, HOXC13, SNAI3, USH1G, C7orf25, TMPRSS12, IL10RA, TAF9B, ICOS, ZNF618, FOSL2, LOXL1, CACNA1B, CHCHD7, PTPN7, SMYD1, ATP6V1C1,
CGREF1, PSAT1, ESCO1, OVOL1, CIMAP2, HTD2, SQSTM1, RAB39B, CPEB3, LIN37, CHST9, TIGD1, IRAG1, LARP1, ABCD3, SNAPIN, GTF2A1, DNAJC30, LRRC74B, DNAJC16, AK1, DLX4, CFAP46, ACTR1B, IRF5,
ZC3H18, TMEM33, ACCSL, CCDC62, TBC1D32, KRT86, UBR5, TMEM51, NDUFAF5, ZNF737, ADIPOR1, NYX, FAHD1, SACM1L, ACAA2, ALPK1, SPIN1, RYK, ZNF674, ITGA1, RPIA, NR4A1, HYDIN, DLC1, STON1,
CLDN8, ZNF165, ZBED8, ZNF554, TMEM131, RHEBL1, ALDH1L1, AQP2, ZNF383, HIGD2A, CELA1, NSL1, MAP7D2, ZNF555, ACY1, XK, INTU, IFT46, ZNF155, MAPT, PTP4A2, LYPD1, LEFTY1, MORN2, TMEM165,
TAGLN3, SHCBP1, FMR1, EAF2, MASP2, C19orf48P, CTNNAL1, CSNK1A1, TGIF2, NOP2, SCO1, H3C1, FGF11, VAC14, PCDHAC2, PPP2R2C, TRIM23, IQUB, CEP250, IVL, MRPL15, PCGF2, SDF2, DAPL1, NOP14,
CASKIN1, YAF2, SHC3, CDH1, IHO1, PBOV1, PEF1, RSAD1, HMBS, ST8SIA4, SIN3B, GALK1, POGLUT3, BAG1, GORAB, CAPN13, LRRC43, GRHL1, RAB11FIP2, SLC38A3, MRGPRD, PCNP, INPP5F, C21orf58, AIP,
CEP72, DTWD1, HBQ1, KLHDC8B, MRGPRF, DDX27, ZNF845, SERPINB9, NR2F6, CERT1, HOXC10, NARS1, NOCT, THY1, SH2B1, NLE1, NOD1, PET117, TMEM61, DDX50, HDHD5, POPDC1, ST3GAL1, MRFAP1, ONECUT2,
KLHL11, INSIG2, COL8A2, PARVB, VARS2, KDM6B, FRMD4A, SPRR2D, LITAF, TMEM213, OSTC, TRMT1L, DGKE, ZNF468, BLOC1S5, ADAMTSL5, CACNA1G, SEPHS1, IL17RE, PRKACA, SLFNL1, PKDCC, USP51, MAN1C1, EIF4G3,
DMAC2L, TAF8, DNAI4, GLS, CCDC146, CPQ, RPRD1B, VENTX, CBLN2, STKLD1, CCDC77, TRIM34, WWP1, AIFM1, PDE4D, PEX11A, BICDL1, ZFP42, APOOL, ATF7-NPFF, ZNF133, KNCN, SCGB3A1, PPM1D, GSTM4,
CD68, DCAF15, IP6K2, SKIC3, MLKL, MED26, EPS15L1, CSDC2, EEA1, TAF3, TTC9, EFHD2, UTP6, B4GALNT3, RABGGTA, TNS1, PRSS51, FARSA, AQP4, SFTPD, ETNK1, NHERF2, ZNF276, RPLP2, ZNF805,
SYNC, EIF4EBP1, TOMM40L, ERI1, STRAP, TRAM1, G6PD, CCDC28A, FOXP2, USP54, SNX9, MED6, AP1G1, TRGV1, DYNC1I1, PPP1R14D, EIF4EBP2, TM2D3, PPP1R3B, S100PBP, ANKRD18A, RPN2, MAP7D3, LAMTOR2, ESAM,
PINLYP, NT5DC3, RPE, PRPH, SSU72, GALT, AIG1, REXO1, CDIPT, SRP19, ZNF205, P2RX7, CITED1, SEMA4C, NDST4, ZNF562, SPEF1, SNX24, KCNK1, ATP2B4, MMP1, TMEM170A, RPAIN, CD248, PTGR3,
CYB5D2, KRTAP5-7, HRAS, FAM131A, BCL2L11, CIMIP6, SLC24A3, MRPS9, OLFM4, CYGB, LMAN2, DAPK3, OTUD5, ADORA2A, ACAD8, FAM167B, RAB22A, PRNT, BFSP2, ST3GAL4, GP2, TECTA, MCCC2, AVEN, YY1,
MESP1, CNOT6L, PLA2G12A, SEPTIN5, XKR9, TLE3, SLC25A40, ARHGEF25, TLDC2, RUVBL2, POP7, AGL, GPR107, PSENEN, DGKD, PEX5L, MRPL50, STK17A, SCAND3, SEMA4G, GJB4, CBLN3, IRAK2, ALG11, OR14A16,
IL4R, ZNF248, ZNF670-ZNF695, GNL3, MYO9B, TUBGCP5, ADIPOR2, COLGALT2, TPST1, CLUH, STYK1, PFN4, PHF20, SFXN4, FYTTD1, TLK2, SCMH1, MAPKBP1, PLCE1, AFG2B, NGRN, GTPBP4, KLC2, CALM1, BCAS3,
CUL4A, KCTD21, ZBTB18, NOX5, RPL21, EPB41L5, PPP1R11, NDUFB10, DOK5, FAM117A, CRNN, SUN2, HIBADH, DUSP5, ACTR6, GPR162, PDGFD, PTHLH, MALT1, TCP11L2, USP6, COX19, SHISAL2B, SLC37A1, MACF1,
EHHADH, ABR, MANEAL, SUSD6, CST9, PDE3B, MRPL57, PRDX1, MTCL1, EIF2B3, CCDC47, EIF3J, MBD4, TSN, CDSN, MZT1, TUBD1, HHAT, PFN3, CEP135, ASAP2, CCL25, PCED1B, KCTD16, TAS2R1,
BMPR1B, POU2F3, LMAN2L, SRF, MICOS10-NBL1, PLEKHG5, GCG, PPP1CB, KLHL35, TTC39C, UBE2E2, DCPH1, TRAPPC3, CYP11A1, SORD, PRR27, AHSA1, PNO1, ELN, YPEL1, WDHD1, ANAPC4, MX1, TARS2, FOXN3,
LDAF1, MED7, ABHD12, CHURC1-FNTB, AK7, RAB11FIP1, RAD21L1, DHCR7, ZKSCAN7, DYNC1LI1, FNBP1L, COPE, CDH4, SEPTIN12, DIRAS2, PSMB1, FKBP1B, CYS1, AMOT, USF1, QNG1, RBMXL1, RNASEH2A, ZBTB32, ADGRA3,
PRKAR2B, NEURL3, ZBTB9, KRT222, NT5DC1, TAP1, BUB3, LDLRAD3, MAF, ADM2, VWCE, WDFY2, NTMT2, HPS5, GLDC, GPHRB, OTOP1, PRDM8, PDE9A, STYX, LRP3, RAB11FIP3, SLC35E2A, SARS1, PMPCA,
BRD8, DNAAF4, SPRED2, DTX4, TRPC4AP, PAK1, MARCHF6, RHOC, ATP8A1, ZFPM2, MYBPC2, PLS3, EBAG9, SLU7, PPIL3, GJD4, PGLYRP4, ANOS1, FSCN2, MAPK7, TOR3A, TGFB3, ITIH4, RNPEP, GTF2H3,
SLC39A1, RBM12B, TSSK3, PLAAT3, KSR2, ANKRD33, IRX2, HSP90AA1, LMBRD2, HTATIP2, POLR2H, ZGRF1, AGO2, NANS, ACTRT2, EFCAB10, CCDC136, SCAP, GPR75, ATP10D, EPHA5, PLEKHJ1, PPP1R3G, MSMP, TRIM31,
SYT13, GMPPB, RNF138, ACSS3, DECR2, SEPTIN4, HSPB8, METTL23, CADPS, NMI, LANCL1, GSTM1, MRPL2, SLC47A1, ALKBH8, PODNL1, SLC18A2, MYNN, SFTPA1, RASL10A, RAB7A, MMP25, SPRR1A, CCDC137, SMARCAL1,
ZDHHC24, WNT9A, ASTE1, LRRC14, LIPC, GUCA2B, CRLF2, PADI3, SMAD5, PTPN23, FAM162A, USP42, SAXO5, GPR180, ADGRV1, KBTBD4, MYH15, SCNN1G, CDPF1, TMPRSS11F, PUS7L, IGHE, BARD1, CDH8, CPB1,
THAP11, CLXN, CABIN1, WASF3, S100A8, UTP18, FHIT, PRCD, CENPU, COL4A3, ZNF382, CASP8, RFX2, SLC36A4, HLTF, CDC42EP2, SBNO2, CDKL2, MYL11, TRMT2A, RORA, CACNB1, TNFSF18, MAGEB10, NSMCE2,
PRKD3, CCDC85C, PHKA2, NUP93, DNASE1L1, CDC26, PVR, IFI16, LETMD1, LPAR2, SUMO3, MYL3, ZBTB47, GTF2B, TMEM40, ULK2, CAND1, GOLGA2, ANKRA2, SERPINB8, TIMM8B, PAX4, TGIF1, IFT54, CSTPP1,
CFAP90, USP25, PLEKHA4, LAMA2, PYM1, OAZ1, RGS14, ITPR2, NDUFA6, PRIMA1, UTP11, PAH, ASB5, SFXN5, ESR1, DGKI, CLTC, REPS2, TOX2, RNF151, H6PD, CTCF, MBOAT7, ZNF524, CRELD1,
CIP2A, MLH1, SLC5A1, ADISSP, ZMIZ2, BCL2L12, ZNF778, NDUFB8, MCRIP1, NAF1, ZNF132, PFKFB4, TTLL6, CFAP418, ATG9B, TRAPPC10, RNF215, ARL15, SLCO3A1, GALR2, SBF1, ENOSF1, MED19, RBMS1, FAM117B,
FER1L6, UQCC3, DCAF13, EDC4, SESN2, NADK, BECN1, MYZAP, RAB1A, NPY1R, SNX1, LRP1B, ZNF182, NUAK2, SPRY4, GLRX3, PGAM1, BRAP, MED24, FOXG1, ZC3H7B, GRID2, TMEM116, ECEL1, GNAI1,
PNPLA3, GABRR2, EHF, PRICKLE3, PITX1, BIRC3, AGER, OSBPL2, GPRC5D, CREBBP, SMPDL3B, CFAP74, MNX1, RBM25, MKI67, RNASEH2C, PLEK, KLHDC1, OXLD1, PATZ1, FYN, STAM, C18orf21, PNMT, NCAPH2,
WTIP, DIP2A, TUSC1, FUT2, VWF, ELK3, PMAIP1, PIGT, IGFLR1, CD300A, ZBTB24, SNX12, PDZD8, LCN9, KLHL32, IL1RAP, NYAP1, SLC27A4, PITPNC1, PRSS23, PITRM1, SPA17, SERP2, GJB1, TNFSF9,
NAA10, CBLB, C5orf34, TMC3, DLEU1, RAB2B, GATAD2A, MICAL2, IGLON5, XPOT, ETAA1, PPP1R1A, ADAD2, TMEM65, ZNF358, MID1IP1, ALDH3A1, KPNA1, ABHD15, MAGED2, RBM3, RAPSN, TMED6, HOOK2, MAPK10,
IL1B, CTRB2, CHPF2, NPTXR, MED31, CUX2, STAT6, HOXB13, HACD3, KRT36, USP7, SMCR8, SSR2, GAB2, ZNF135, GSTO2, CLRN1, ATG14, RBFOX2, SCAF11, CDC50A, COPS3, ME2, ADPRH, POU2AF3,
CCPG1, FNDC4, TUBG2, ZNF175, DOHH, GOLGA7B, DNAAF2, AADAT, LIN52, BAG5, GRIN3A, SYNDIG1L, KLHL42, FCGR2A, SESN3, GRHL3, BNIP2, EEF1AKMT4, SCML1, ZNF526, ANXA9, TNKS2, COL17A1, FAM25C, HSPA1B,
YTHDC2, FLT1, DGUOK, PIWIL2, COMMD7, PPP1R8, RPP25, SLC12A9, EML6, CDKAL1, SEC22C, SPARC, CAMKV, PRKCD, PRICKLE2, CACTIN, AKIP1, RSPH4A, OSTM1, PSMD9, PPP2R1A, CLDN6, ADAT1, TMEM42, NRM
